CAY10603
Homo sapiens, Probes & Drugs

Targets (11):
- HDAC1 (histone deacetylase 1): inhibitor; biochemical pActivity 7.0; cellular pActivity 8.49
- HDAC10 (histone deacetylase 10): inhibitor; biochemical pActivity 7.55; cellular pActivity 6.1
- HDAC11 (histone deacetylase 11): cellular pActivity 7.3
- HDAC2 (histone deacetylase 2): inhibitor; biochemical pActivity 6.62
- HDAC3 (histone deacetylase 3): inhibitor; biochemical pActivity 8.7; cellular pActivity 6.12
- HDAC4 (histone deacetylase 4): cellular pActivity 7.3
- HDAC5 (histone deacetylase 5): cellular pActivity 7.3
- HDAC6 (histone deacetylase 6): inhibitor; biochemical pActivity 8.7; cellular pActivity 7.8
- HDAC7 (histone deacetylase 7): cellular pActivity 7.3
- HDAC8 (histone deacetylase 8): inhibitor; biochemical pActivity 5.09; cellular pActivity 5.21
- HDAC9 (histone deacetylase 9): cellular pActivity 7.3
